Disease: spinocerebellar ataxia type 19/22
Species: Homo sapiens
Database: GenCC gene-disease validity submissions
Identifier: MONDO:0011819

Genes (1):
- KCND3 (potassium voltage-gated channel subfamily D member 3): strong (autosomal dominant, Ambry Genetics); strong (autosomal dominant, Genomics England PanelApp); strong (autosomal dominant, Labcorp Genetics (formerly Invitae)) PMID:23280837 PMID:25854634; supportive (autosomal dominant, Orphanet) PMID:22890214; 1 more
